Gene list: Trichoepithelioma
Species: Homo sapiens
Database: Harmonizome dataset DisGeNET Gene-Disease Associations
Link: https://www.disgenet.org/browser/0/1/0/C0349658
Set type: disease
Association: gene-disease associations curated from genetic association studies
Measurement: genetic association by data aggregation from genome-wide association and other genetic association studies

Genes (24):
BCL2, EGLN1, CD34, HRAS, PTCH1, GREM1, CTNNB1, AR, MTOR, SLC2A1, BRAF, MME, CALB2, LGR6, HIF1A, SUFU, BNIP3, CYLD, LGR5, AKT1, GLI1, SETD2, TP53, PHLDA1
